# Gonadotrophs, Pituitary

Organism: Rattus norvegicus
Source: singleCellBase
Tissue: Pituitary

Markers, PMID 31620083 (7):
Scg2, Resp18, Chgb, Cga, Gnrhr, Lhb, Uchl1

Papers: Cell Type- and Sex-DependentTranscriptome Profiles of RatAnterior Pituitary Cells
